polar microtubule
Saccharomyces cerevisiae S288C, Gene Ontology annotations

Any of the spindle microtubules that come from each pole and overlap at the spindle midzone. This interdigitating structure consisting of antiparallel microtubules is responsible for pushing the poles of the spindle apart.

Identifier: GO:0005827
Synonyms: pole-to-pole microtubule
Parent terms: is a spindle microtubule; part of spindle pole
Child terms with annotated genes: mitotic spindle polar microtubule (2)
Aspect: cellular component
Evidence codes: IDA direct assay

Genes annotated directly (1):
- STU1 (Stu1p): located in, IDA (existence overlaps mitotic metaphase) PMID:19952112

Further genes annotated to more specific terms (2):
- DAM1 (Dam1p)
- KIP1 (Kip1p)
